# ZNF664 (zinc finger protein 664)

Organism: Homo sapiens
Source: ChEA3 tissue library, muscle
Content: genes co-expressed with the factor in samples of this tissue

Co-expressed genes (300):
HOOK1, LIN9, CMTM4, MATCAP2, RBBP4, LSM14A, CLGN, LDHB, ZC4H2, H3-3A, FAM169A, DNAJC6, RBBP7, PHF21B, CYFIP2, SALL2, OGDHL, MACROH2A1, LAPTM4B, CELSR1, TRIM24, CXADR, GPRASP2, MKRN1, LRFN1,
IREB2, PRKCZ, NEBL, CNOT6, SLAIN1, BEX5, HMGN1, LRATD2, PNMA8A, TNNT2, CHMP4C, GPR27, MYEF2, RAB6B, XPR1, FAM241B, MCM3, AKIRIN1, MTUS2, DLG3, ANP32A, PLCXD3, FAAH2, FAM168B, MACROH2A2,
MSH2, SMIM10L2A, WDR6, RP11-415I12.2, LANCL1, HDAC2, CAMSAP3, HLTF, EZR, PHC1, NUCKS1, SCML2, BMP5, LGR4, NUP210, C1orf226, VANGL2, PLEKHA7, SLC18B1, CXXC4, ZMYM3, PALM2AKAP2, STK39, CIB2, BMP7,
OR7E14P, CNOT11, SAMTOR, PBX2, ISYNA1, PRMT6, PYGO2, POGK, ATP1A1, SEPTIN3, FHOD3, NUP62CL, UBE2E1, ISOC1, MEF2A, SORBS2, PITPNA, ST6GAL1, ZNF711, C5orf24, NONO, ADD2, IGSF3, SIPA1L2, BEX4,
PAQR6, CKAP2, UPF3B, SLC25A5, IPO9, MYBPC3, SREBF2, RMI2, TOMM20, PABIR2, KCNC3, ZNF48, PLAGL2, CPVL, SIKE1, TBX20, GRIP1, NAP1L3, ATXN7L3B, BCOR, RIMS4, MARK1, MYL4, GGA2, PRR36,
CDS1, EFNB3, SMARCA1, KHDRBS1, NREP, PLN, SMARCE1, RP11-554D14.2, ABCG4, TUB, KIF26B, PANK3, PKP2, SLC8A1, HCN4, RBM11, USP51, HMGB3, NDRG4, CLTRN, CTNND2, MAGEF1, BMF, SPHKAP, RHPN1,
SH3GL3, TMEM106C, CPSF1P1, SORD, JPH3, DSG2, MORF4L1, RIMS3, SMIM10L2B, DHFR, GLO1, ICA1, RNF44, NAA40, KCNH2, PPP1R13B, PRRC2A, CCNJ, ARL5B, TSPYL4, HSDL1, HNRNPA2B1, CSPG5, RFXAP, ATAD1,
YWHAE, CUX2, CIMAP3, SLC38A1, CKB, RYR2, BEX2, STK26, SEPTIN5, ATXN10, TGIF2, MPP2, TDRP, DENND5B, DEK, NIPSNAP1, SUZ12, NINL, WEE1, KCNIP4, CACNA2D2, SLC30A3, LMO4, ERBB2, HNRNPK,
ADGRB2, MARCHF11, JPT2, CACHD1, GATA4, ARHGAP42, DCAF7, CBX3, PHF6, GNAS, SMARCC1, DNAJC5G, ADGRL1, MYOCD, RIMKLA, WASF1, EID2, KCNMB4, UBA3, MYZAP, DCLRE1A, SPMIP4, GOLGA2P7, HSPB7, PCDH20,
STARD4, SLC27A6, ADNP, GPRIN3, AC004381.6, B4GALNT3, JADE3, SUGP2, MGAT3, ATP6V0E2, DESI2, TAB2, CACNB2, AASDHPPT, ABI2, KIFAP3, MYL7, RAB3IP, SRSF11, MAPRE1, NAP1L2, TMEM179, ZNF204P, CCT4, E2F3,
BRSK2, RBM20, LRRC10, VN1R108P, SMARCB1, CASKIN1, HEPH, DIPK1B, PURG, PPP1R14C, IGF2BP1, HAND2, ZBTB5, PTH1R, STMN1, RPL5, SPSB4, SUPT7L, MYCN, POPDC2, FAM199X, PDXP, SMG5, CCDC34, DYNC1LI1,
ADCY6, LRCH2, KCNJ5, MCM6, CDC25A, INTS6L, ATP6V1G2, SERBP1, RBPMS2, TMEM178A, XPO7, GABBR1, TMEM200C, PLAC1, TMEM163, CDC42BPG, ANP32E, ACVR1B, SYT9, HNRNPD, PROSER1, NALF2, BCAM, SH3GL2, CDC7
